Organism: Sus scrofa
Source: miEAA, miRBase Chromosomes mature

microRNAs (36):
ssc-miR-10384, ssc-miR-1271-3p, ssc-miR-1271-5p, ssc-miR-129a-3p, ssc-miR-129a-5p, ssc-miR-130a, ssc-miR-1343, ssc-miR-143-3p, ssc-miR-143-5p, ssc-miR-145-3p, ssc-miR-145-5p, ssc-miR-181c, ssc-miR-181d-3p, ssc-miR-181d-5p, ssc-miR-192, ssc-miR-194a-3p, ssc-miR-194a-5p, ssc-miR-199a-3p, ssc-miR-199a-5p, ssc-miR-210, ssc-miR-23a, ssc-miR-24-1-5p, ssc-miR-24-3p, ssc-miR-27a, ssc-miR-340,
ssc-miR-378, ssc-miR-670, ssc-miR-7138-3p, ssc-miR-7138-5p, ssc-miR-7142-3p, ssc-miR-7142-5p, ssc-miR-874, ssc-miR-9-2, ssc-miR-9801-5p, ssc-miR-9806-5p, ssc-miR-9820-5p

microRNA set: Chromosome 2
